microRNA set: DNA recombination (GO:0006310)
Species: Mus musculus
Database: miEAA, GO Annotations indirect mature

microRNAs (23):
mmu-miR-467f mmu-miR-883b-3p mmu-miR-140-5p mmu-miR-590-3p mmu-miR-10b-5p mmu-miR-152-3p mmu-miR-3470b mmu-miR-6997-3p mmu-miR-669b-5p mmu-miR-1b-3p mmu-miR-706 mmu-miR-128-3p mmu-miR-466q mmu-miR-3473c mmu-miR-883a-3p mmu-miR-6715-3p mmu-miR-466f-3p mmu-miR-148b-3p mmu-miR-339-5p mmu-miR-148a-3p mmu-miR-669c-3p mmu-miR-149-5p mmu-miR-10a-5p
